Organism: Homo sapiens
Source: miEAA, NPInter precursor

microRNAs (1):
hsa-mir-206

microRNA set: ENTPD1-AS1
